# Myeloid stem cell, Peripheral blood, Acute Myeloid Leukemia

Organism: Homo sapiens
Source: CellMarker 2.0
Tissue: Peripheral blood
Condition: Acute Myeloid Leukemia

Marker genes (1):
- human myeloid inhibitory C-lectin: experiment (PMID 27734526)

Cell Ontology: CL:0000049
Papers: Human myeloid inhibitory C-lectin: a highly specific and stable acute myeloid leukemia marker. Hematological oncology 2016 (PMID 27734526)
